Organism: Homo sapiens
Source: miEAA, miRBase Seed family mature

microRNAs (1):
- hsa-miR-4635

microRNA set: CUUGAAG
